# Kimura disease

Organism: Homo sapiens
Source: Enrichr library Rare Diseases GeneRIF Gene Lists
Set type: genes associated with a disease
Resource: https://www.ncbi.nlm.nih.gov/gene/about-generif

Genes (123):
ABL1, ACE, ADCY6, ADH1B, ADIPOQ, ADIPOR1, AKT1, ALDH2, ANKRD1, APLNR, APOBEC3H, APOE, APP, AURKA, BACE1, BCR, BMI1, BRAF, CACNA1C, CALM2, CBS, CCL2, CD14, CETP, CFTR,
CHKB, CLU, COL11A1, COL9A2, CPT1B, CR1, CRP, CTLA4, CYP1A1, CYP2C19, CYP2D6, CYP7B1, DNM2, EGFR, ELN, ENPP2, ESR1, FABP1, FBXO45, FGA, FGFR1, FOSB, GLA, GPNMB, GSTM1,
GSTT1, HAVCR1, HIF1A, HLA-A, HLA-B, HLA-DPB1, HLA-DQB1, HLA-DRB1, HMOX1, HPRT1, IL10, IL12B, IL1A, IL1B, IL33, IL6, JAK2, KCNE1, KCNH2, KCNJ2, LDB3, LGALS2, LGALS3, LIMK1, LIPC,
LMNA, LTA, MAPT, MBL2, MMP2, MMP9, MRTFA, MTHFR, NFKBIL1, NOS1AP, NOS3, NOTCH1, NOTCH3, NPPB, OLR1, OPTN, PECAM1, PIN1, PINK1, PON1, PPARGC1A, PPP2R2B, PRKN, PSMA6, PTGIS,
RNF213, RUNX1, RYR2, SCN5A, SEMA4D, SH2D1A, SOD1, SORL1, TARDBP, TGFB1, THBD, THBS2, TIMP2, TNF, TNNT2, TP53, TRIM5, TTN, TYMP, VDR, VEGFA, WWC1, ZEB2
